# MutLalpha complex binding

Organism: Homo sapiens
Source: Gene Ontology annotations
Aspect: molecular function
Evidence codes: IDA direct assay

Binding to a MutLalpha mismatch repair complex.

Genes annotated directly (6):
- ATR (ATR checkpoint kinase): enables, IDA PMID:16713580
- MSH2 (mutS homolog 2): contributes to, IDA PMID:16403449
- MSH6 (mutS homolog 6): contributes to, IDA PMID:16403449
- PCNA (proliferating cell nuclear antigen): enables, IDA PMID:11005803
- TREX1 (three prime repair exonuclease 1): enables, IDA PMID:16713580
- WRN (WRN RecQ like helicase): enables, IDA PMID:17715146

Shown not to apply (1):
- MUTYH (mutY DNA glycosylase): enables, IDA PMID:11801590

Identifier: GO:0032405
Parent terms: is a mismatch repair complex binding
